Organism: Drosophila melanogaster
Source: Gene Ontology annotations
Aspect: biological process
Evidence codes: IBA biological aspect of ancestor; IDA direct assay; IEA electronic annotation; IMP mutant phenotype

Genes annotated directly (6):
- Adar (Adenosine deaminase acting on RNA): involved in, IMP PMID:11254668; IDA PMID:15920480
- Cmtr1 (Cap methyltransferase 1): involved in, IEA
- fl(2)d (female lethal d): involved in, IEA
- Flacc (Fl(2)d-associated complex component): involved in, IEA
- Mettl14 (Methyltransferase like 14): involved in, IBA
- Mettl3 (Methyltransferase like 3): involved in, IBA

Further genes annotated to more specific terms (6):
- CG3045 (uncharacterized protein)
- CG34140 (uncharacterized protein)
- CG7849 (uncharacterized protein)
- Nop60B (Nucleolar protein at 60B)
- Pus1 (Pseudouridine synthase 1)
- RluA-2 (RluA pseudouridine synthase 2)

GO term: mRNA modification
The covalent alteration of one or more nucleotides within an mRNA molecule to produce an mRNA molecule with a sequence that differs from that coded genetically.
Identifier: GO:0016556
Parent terms: is a RNA modification; is a mRNA metabolic process
Child terms with annotated genes: mRNA pseudouridine synthesis (6)
